Organism: Schizosaccharomyces pombe
Source: Gene Ontology annotations
Aspect: molecular function
Evidence codes: EXP inferred from experiment; IDA direct assay; IEA electronic annotation; IMP mutant phenotype; NAS non-traceable author statement

Genes annotated directly (1):
- clr4: enables, IDA PMID:10949293; IDA (has input hht1) PMID:10949293; IDA (has input hht3) PMID:10949293; IDA (has input hht2) PMID:10949293; 12 more

Complexes and other annotated entities (1):
- CLR4 E3 ubiquitin ligase/methyltransferase complex: enables, NAS PMID:24449894

GO term: histone H3K9 methyltransferase activity
Catalysis of the reaction: S-adenosyl-L-methionine + histone H3 L-lysine (position 9) = S-adenosyl-L-homocysteine + histone H3 N6-methyl-L-lysine (position 9). This reaction is the addition of up to three methyl groups to the lysine residue at position 9 of the histone H3 protein.
Identifier: GO:0046974
Synonyms: histone H3K9 methylase activity; histone lysine N-methyltransferase activity (H3-K9 specific); histone methylase activity (H3-K9 specific); histone methyltransferase activity (H3-K9 specific); histone-H3K9 methyltransferase activity
Parent terms: is a protein-lysine N-methyltransferase activity; is a histone H3 methyltransferase activity
Child terms with annotated genes: histone H3K9me2 methyltransferase activity (1); histone H3K9 monomethyltransferase activity (1); histone H3K9 trimethyltransferase activity (1)
